Organism: Homo sapiens
Source: Alliance of Genome Resources disease annotations
Evidence codes: IAGP association of genotype and phenotype

Associated genes (1):
- MTPAP (mitochondrial poly(A) polymerase): implicated, IAGP

Disease: spastic ataxia 4
A spastic ataxia that is characterized by cerebellar ataxia, spasticity, dysarthria and optic atrophy, has material basis in homozygous mutation in the MTPAP gene on chromosome 10p11.
Identifier: DOID:0050943
Synonyms: MTPAP-RELATED CONDITION; spastic ataxia 4, autosomal recessive; SPAX4
Parent terms: is a autosomal recessive disease; is a spastic ataxia
